Organism: Homo sapiens
Source: Enrichr library Rummagene transcription factors
Set type: gene sets mined from supplementary tables of open-access papers
Resource: https://rummagene.com/

Genes (65):
- SERPINE1 (serpin family E member 1)
- RGS16 (regulator of G protein signaling 16)
- GINM1 (glycosylated integral membrane protein 1)
- RHCG (Rh family C glycoprotein)
- AKR1B15 (aldo-keto reductase family 1 member B15)
- HMOX1 (heme oxygenase 1)
- BNIPL (BCL2 interacting protein like)
- ADCY5 (adenylate cyclase 5)
- PPP1R3B (protein phosphatase 1 regulatory subunit 3B)
- HERC6 (HECT and RLD domain containing E3 ubiquitin protein ligase family member 6)
- AKAP5 (A-kinase anchoring protein 5)
- KCNE4 (potassium voltage-gated channel subfamily E regulatory subunit 4)
- INPP5J (inositol polyphosphate-5-phosphatase J)
- MUC2 (mucin 2, oligomeric mucus/gel-forming)
- CERK (ceramide kinase)
- POLR1F (RNA polymerase I subunit F)
- NRCAM (neuronal cell adhesion molecule)
- EIF3C (eukaryotic translation initiation factor 3 subunit C)
- POC1B-GALNT4 (POC1B-GALNT4 readthrough)
- RASGRP1 (RAS guanyl releasing protein 1)
- DUSP6 (dual specificity phosphatase 6)
- LYPLA1 (lysophospholipase 1)
- FOSB (FosB proto-oncogene, AP-1 transcription factor subunit)
- SHH (sonic hedgehog signaling molecule)
- KCNJ12 (potassium inwardly rectifying channel subfamily J member 12)
- AKR1B10 (aldo-keto reductase family 1 member B10)
- EIF3CL (eukaryotic translation initiation factor 3 subunit C like)
- KLHDC7B (kelch domain containing 7B)
- SMPD3 (sphingomyelin phosphodiesterase 3)
- GFRA1 (GDNF family receptor alpha 1)
- BAMBI (BMP and activin membrane bound inhibitor)
- RGS8 (regulator of G protein signaling 8)
- SPRY1 (sprouty RTK signaling antagonist 1)
- E2F7 (E2F transcription factor 7)
- SELENOP (selenoprotein P)
- GALNT4 (polypeptide N-acetylgalactosaminyltransferase 4)
- SCNN1G (sodium channel epithelial 1 subunit gamma)
- TCAF1 (TRPM8 channel associated factor 1)
- C2CD4A (C2 calcium dependent domain containing 4A)
- KMO (kynurenine 3-monooxygenase)
- MDC1 (mediator of DNA damage checkpoint 1)
- CHRM1 (cholinergic receptor muscarinic 1)
- IGFBP5 (insulin like growth factor binding protein 5)
- PCDH19 (protocadherin 19)
- FABP5 (fatty acid binding protein 5)
- MUC5B (mucin 5B, oligomeric mucus/gel-forming)
- IGFBP3 (insulin like growth factor binding protein 3)
- GID4 (GID complex subunit 4 homolog)
- DSCAM (DS cell adhesion molecule)
- FABP5P3 (fatty acid binding protein 5 pseudogene 3)
- SGSM1 (small G protein signaling modulator 1)
- FAM216A (family with sequence similarity 216 member A)
- TMEM263 (transmembrane protein 263)
- BCL2 (BCL2 apoptosis regulator)
- KCNJ18 (potassium inwardly rectifying channel subfamily J member 18)
- ENG (endoglin)
- VSIG10L (V-set and immunoglobulin domain containing 10 like)
- SLC6A14 (solute carrier family 6 member 14)
- AFF3 (ALF transcription elongation factor 3)
- MERTK (MER proto-oncogene, tyrosine kinase)
- BRINP2 (BMP/retinoic acid inducible neural specific 2)
- KCNK5 (potassium two pore domain channel subfamily K member 5)
- IFI35 (interferon induced protein 35)
- SYNPO2 (synaptopodin 2)
- SCML2 (Scm polycomb group protein like 2)

Gene list: PMC7892341-41388 2020 1606 MOESM3 ESM.xlsx-Tables S4-RNA-seq LetR Only AIB1 Differentially Expressed Genes Not Present In MCF7 Cells Related To Figure 1 NCOA3
Study: PMC7892341
